Glioma SF-268 BTO:0003772 P003376
Homo sapiens, Enrichr library ProteomicsDB 2020

Set type: proteins with high abundance in a cell line or tissue by mass spectrometry
Resource: https://www.proteomicsdb.org/

Genes (222):
GSTM3, ARHGAP31, ITGB8, BTN2A1, DYNC1H1, SNX14, TK1, PGAM1, CSPG4, PSMD10, CTNNA2, CUL5, SLC25A6, NRAS, ASB6, BCOR, NTMT1, MYL6, AHDC1, DNAJC6, FBXO11, TRAPPC6A, KDM6A, RGL2, HSP90AA5P,
BIRC2, THADA, SIK2, DST, TNC, EXT2, GDI1, TBX3, LDHA, PFDN4, REST, TPI1, CBL, RRAS, DDAH1, NDEL1, PHF21A, TRIM16, ARHGAP39, PLXNA2, MYO1C, POLI, AKR1B1, CHURC1, ANXA5,
ARL15, OVCA2, SOD2, GPC1, TXNL1, TUBB6, COMMD5, RIMOC1, STARD13, HPRT1, R3HCC1, TNRC18, WFS1, PIN1, FAAP100, CDH13, FKBP2, TTC21B, MTMR10, RIC8A, TRERF1, CAPZA2, CASZ1, RPP25L, CBFA2T2,
TUBB8, CLTC, MYH9, GNS, SLC35F2, TIMP3, GTF2IRD1, TIMM23, MCAM, DOCK4, EVI5, PARP16, UBASH3B, CFL2, CAPNS1, MANSC1, CNN3, ATM, VCP, ANKFY1, GAPDH, CSPP1, CDH2, HMGB3, DCTD,
CAP2, HYOU1, CLTCL1, RAC1, TNRC6C, TUBB2A, PHF12, MXRA7, CD44, EPG5, CCT4, MAGOHB, COL12A1, ACO1, PFAS, FANCA, NAMPT, EIF4H, PRTFDC1, ECE1, APBB1, TBC1D8B, GNB1, STMN1, AP2A2,
BLVRA, TUBB, EPC1, DYNC2H1, TMEM132A, CPA4, ACAT2, ARPC4, DOCK9, COL5A1, CTIF, FTL, KLHL22, RHOC, DSTN, CUTA, PCMT1, MEST, CDC42, FASN, MATN2, CCDC22, EXOSC5, DDX10, RAC3,
FCER1G, CFL1, SNX24, SPTBN1, DCUN1D5, HINT1, HDLBP, COMMD9, PAFAH1B2, MPV17L2, COPS8, COPB1, SUMF1, VAMP3, CCT2, ATP10D, CADM1, ADAT1, LMTK2, LARP6, CAPN2, YAP1, MMACHC, THY1, TP53,
SLFN11, GNB2, COL7A1, PIEZO1, ZBTB2, PARVA, NPC1, COL6A3, DPYSL3, TBCA, FTH1, LATS1, IPO7, FHIP2B, ARL2, CAV1, CYRIA, BARD1, DERL2, EIF5, TBCD, FLNA, PTGR1, NUDT14, RNF7,
LGALS1, SENP6, SACS, RNH1, ACTG1, PEA15, LYST, SEC22B, TPCN1, NPLOC4, COPE, PDZD11, MAPKAP1, MAPK1, PYGM, RANGAP1, TUSC2, ARHGDIA, ACAT1, SCO1, SERPINB2, TSPAN4
